# carbon monoxide binding

Organism: Escherichia coli K-12
Source: Gene Ontology annotations
Aspect: molecular function
Evidence codes: IBA biological aspect of ancestor; IDA direct assay

Binding to carbon monoxide (CO).

Genes annotated directly (2):
- dosC (diguanylate cyclase DosC): enables, IDA PMID:26063650
- hypD (Fe-(CN)2CO cofactor assembly scaffold protein HypD): enables, IDA PMID:23597401; IBA

Identifier: GO:0070025
Synonyms: CO binding
Parent terms: is a small molecule binding
